Organism: Homo sapiens
Source: Harmonizome dataset InterPro Predicted Protein Domain Annotations
Set type: protein domain
Association: protein-protein domain associations by sequence similarity to domain signatures
Measurement: association by computational motif search

Genes (429):
RNF182, RNF145, ANKIB1, TRIM6, DTX2, RC3H2, TRIM33, PHF8, ZSWIM2, LONRF2, WDFY2, DTX4, KMT2E, USP33, OBI1, ZNRF1, CGRRF1, MDM4, RFPL2, TRIM13, SYTL2, MYLIP, ING2, TRIM61, PHF10,
ARIH2, MKRN2, TRIM21, RPH3AL, RNF10, MIB1, TRIM41, ZFYVE27, STUB1, RNF113B, FGD4, RNF2, PJA1, PCGF5, PCGF1, RNF220, RAG1, RFPL3, TRIM46, CNOT4, TRIM27, RNF41, RNF5, PEX10, TRAF4,
TRIM40, ZNRF4, NEURL1B, RNF111, PLEKHF1, USP22, DTX1, VPS11, RBX1, WDFY1, PHF21A, FANCL, TRIM39, MARCHF2, MID1, KDM5B, RNF167, PHF12, PLEKHF2, FGD1, HDAC6, PML, USP13, CBLC, MLPH,
RFPL4B, RNF44, RNF113A, PCGF6, TOPORS, USP49, RNF126, ARK2C, RNF139, KDM7A, CBLL2, TRIM62, VPS8, USP39, SYTL4, TRIM72, KDM4A, MARCHF7, TRIM23, TRIM34, PHRF1, RNF121, JADE2, MUL1, ZMYND8,
RNFT1, ZFYVE26, RNF141, RNF19A, TRIM4, FBXL19, FGD5, RNF38, G2E3, MEX3B, TRIM58, TRIM64, TRIM69, SYTL3, TRIM55, SP140, DNMT3L, TRIM68, MEX3C, RNF7, TTC3, MIB2, SH3RF2, FGD2, LONRF3,
LOC646862, SCAF11, USP44, ZMYND11, ZFYVE1, PHF19, RNF6, PHF1, MDM2, BRCA1, MARCHF11, EEA1, PHF20L1, RNF128, RPH3A, ZFYVE28, PHF24, DPF1, BFAR, TRIM50, RNF138, TRAF3, AMFR, ZMIZ1, TRIM49B,
PYGO1, CHFR, ZFYVE9, PPIL2, UHRF1, CBL, USP51, ANKFY1, RAD18, PEX12, ZNF341, HLTF, TRIM43, SYTL5, RNF149, DIDO1, TRIM38, JADE3, RNF166, RMND5B, RNF152, CBLB, TRIM24, RIMS2, MEX3D,
RNF213, PCGF3, RNF215, ING4, TRIM2, CHD4, SHPRH, MKRN3, TAF3, PHF3, CHD3, KDM5D, DTX3, PDZRN3, KAT6B, TRIM28, TRIM9, MARCHF6, NEURL1, RNF8, UBR7, MLLT6, LOC101930235, RNFT2, MARCHF5,
ING5, CXXC1, TRIM67, RNF133, MARCHF3, KMT2A, RUFY1, RNF207, TRIM7, RBBP6, TRIM36, SYTL1, GTF2E1, TRIM22, TRIM60, ZFPL1, TRIM66, TRIM8, RNF186, TRIM26, WDFY3, RIMS1, RNF151, RSF1, PIKFYVE,
RNF19B, RNF208, KMT2D, INTS12, RNF185, RNF214, TRIM17, ARIH1, RNF224, TRIM32, BAZ1A, RFWD3, NSD2, USP3, MARCHF1, ZFYVE19, KDM5C, MARCHF8, KDM5A, SIAH1, MARCHF9, PRPF19, KDM4B, UHRF2, USP45,
LTN1, KMT2B, PCLO, LNX1, ATRX, BRD1, RNF115, PHF2, JADE1, ING1, RNF130, TRAF2, KAT6A, ZNRF3, RFFL, MGRN1, PHF20, RNF114, PYGO2, PCGF2, FYCO1, BRPF1, TRIM54, RBSN, NOSIP,
RNF112, RNF122, RLIM, MYRIP, NHLRC1, RFPL4AL1, TRAF5, BRPF3, TRIM10, RNF43, RNF123, UBOX5, ZFTRAF1, PHF23, USP5, TRIM48, RNF103, TRAIP, BAZ2A, PHF11, TRIM59, ZNRF2, VPS41, RNF180, ZFYVE21,
TRIM47, RNF157, CBLL1, TRIM35, HGS, SH3RF3, TRIM64B, ING3, NSD3, TRIM15, TRIM77, LRSAM1, RNF25, USP20, RNF20, MTF2, TRAF7, TRIM52, RNF222, NSMCE2, LONRF1, TRAF6, DZIP3, MYCBP2, MTMR4,
TRIM74, DPF3, COMMD3-BMI1, WDSUB1, RNF187, RUFY2, MARCHF4, TRIM56, RCHY1, KDM2A, CHD5, PDZRN4, MKRN1, FGD6, SIAH2, RNF39, TRIML1, BAZ1B, RNF34, TRIM31, DTX3L, USP16, MTMR3, RNF135, RNF175,
RNF170, FGD3, TRIM11, RC3H1, RNF223, MID2, RING1, BAZ2B, UBR1, DPF2, PHF21B, TRIM51, RNF146, MAP3K1, LNX2, BPTF, PEX2, RMND5A, TRIM65, TRIM3, MEX3A, BIRC7, RNF24, SPIRE2, TRIM63,
TRIM49C, PHF14, ASH1L, RNF32, TRIM5, RBCK1, RNF125, MLLT10, ZFYVE16, ANAPC11, RNF150, RNF168, SPIRE1, RNF40, UBE4A, TRIM37, RFPL4A, TRIM25, RNF13, KMT2C, SP140L, MNAT1, BRAP, COP1, BARD1,
RNF169, RNF181, TCF19, SP110, RNF11, RAPSN, BSN, NSD1, TRIM49, TRIM45, RNF4, SYVN1, ZNF598, TRIM71, PHF13, RNF183, TRIM43B, UBE4B, MARCHF10, TRIM73, PHF7, RFPL1, RNF26, RSPRY1, NEURL3,
SH3RF1, PJA2, AIRE, RNF148

Gene set: Zinc finger, RING/FYVE/PHD-type
Link: https://www.ebi.ac.uk/interpro/entry/IPR013083
